Organism: Homo sapiens
Source: miEAA, miRPathDB GO Cellular component mature

microRNAs (1):
hsa-miR-7856-5p

microRNA set: spermatoproteasome complex
